Adult Medulloblastoma
Homo sapiens, DisGeNET, all sources

UMLS: C0278876
Class: Neoplastic Process

Score 0.3 or more (43):
- CTNNB1 (catenin beta 1)
- MYC (MYC proto-oncogene, bHLH transcription factor)
- MYCN (MYCN proto-oncogene, bHLH transcription factor)
- OTX2 (orthodenticle homeobox 2)
- PIK3CG (phosphatidylinositol-4,5-bisphosphate 3-kinase catalytic subunit gamma)
- PTCH1 (patched 1)
- STAT3 (signal transducer and activator of transcription 3)
- SUFU (SUFU negative regulator of hedgehog signaling)
- ATOH1 (atonal bHLH transcription factor 1)
- APC (APC regulator of Wnt signaling pathway)
- CDK6 (cyclin dependent kinase 6)
- ERBB2 (erb-b2 receptor tyrosine kinase 2)
- RASSF1 (Ras association domain family member 1)
- ESR2 (estrogen receptor 2)
- HIC1 (HIC ZBTB transcriptional repressor 1)
- DNMT1 (DNA methyltransferase 1)
- PDGFRA (platelet derived growth factor receptor alpha)
- BRD4 (bromodomain containing 4)
- BRCA2 (BRCA2 DNA repair associated)
- PRAME (PRAME nuclear receptor transcriptional regulator)
- MYCL (MYCL proto-oncogene, bHLH transcription factor)
- S100A4 (S100 calcium binding protein A4)
- S100A6 (S100 calcium binding protein A6)
- S100A10 (S100 calcium binding protein A10)
- SCG5 (secretogranin V)
- VAV1 (vav guanine nucleotide exchange factor 1)
- PTCH2 (patched 2)
- STRADA (STE20 related adaptor alpha)
- CCNE1 (cyclin E1)
- FLI1 (Fli-1 proto-oncogene, ETS transcription factor)
- MPL (MPL proto-oncogene, thrombopoietin receptor)
- BRD2 (bromodomain containing 2)
- SKP2 (S-phase kinase associated protein 2)
- KAT6A (lysine acetyltransferase 6A)
- BRD3 (bromodomain containing 3)
- IRS2 (insulin receptor substrate 2)
- SCML2 (Scm polycomb group protein like 2)
- KDM4B (lysine demethylase 4B)
- KDM4C (lysine demethylase 4C)
- EHMT1 (euchromatic histone lysine methyltransferase 1)
- L3MBTL2 (L3MBTL histone methyl-lysine binding protein 2)
- L3MBTL3 (L3MBTL histone methyl-lysine binding protein 3)
- SMYD4 (SET and MYND domain containing 4)

Score 0.1 to 0.3 (10):
- AKT1 (AKT serine/threonine kinase 1)
- BCL2 (BCL2 apoptosis regulator)
- BMI1 (BMI1 proto-oncogene, polycomb ring finger)
- EZH2 (enhancer of zeste 2 polycomb repressive complex 2 subunit)
- GLI1 (GLI family zinc finger 1)
- PIK3CA (phosphatidylinositol-4,5-bisphosphate 3-kinase catalytic subunit alpha)
- PIK3CB (phosphatidylinositol-4,5-bisphosphate 3-kinase catalytic subunit beta)
- PIK3CD (phosphatidylinositol-4,5-bisphosphate 3-kinase catalytic subunit delta)
- SHH (sonic hedgehog signaling molecule)
- TP53 (tumor protein p53)

Score below 0.1, mostly text-mined (709):
REST, SMO, CDKN2A, PTEN, PROM1, CASP8, DDX3X, NGFR, PLK1, YAP1, EGFR, FUT4, GLI2, HGF, MET, CXCR4, TNFSF10, NES, DNER, CCND1, BDNF, ESR1, GFI1, MDM2, MSI1,
NOTCH1, MAPK1, TP73, VEGFA, PPM1D, MXD3, KCTD11, MIR34A, ALK, COL9A1, COL9A2, COL9A3, COMP, EPHB2, FOXM1, HIF1A, HES1, IGF1, IGF1R, IRS1, LIF, MMP9, NTRK1, SCN8A, CXCL12,
SOX2, SPARC, CD274, FOXR2, CASP3, CDH1, CDKN2C, MTOR, GFAP, IGF2, IL6, JAG2, NGF, NTF3, PAX3, PPARG, CCL2, SMARCB1, SOX4, SOX9, SST, TERT, TFRC, TIMP3, TRE-TTC3-1,
ZIC1, KMT2D, HDAC9, HPSE, TREH, SIRT1, ARHGAP24, MIR221, MIR494, COMMD3-BMI1, APEX1, ADGRB1, BMP2, CD1D, CDK4, CDKN1B, CDKN2B, CHEK1, CRABP2, CRK, CRMP1, MAPK14, CUX1, DHFR, DMBT1,
DNMT3A, EFNB1, EIF4E, ELAVL2, EPAS1, ERBB4, PTK2B, FOXG1, GJA1, GLI3, GSTM1, H2AX, HDAC1, HMGA1, IFNB1, IFNG, IL6ST, IL17A, INSM1, ITGB1, LASP1, LDHA, LIFR, MXD1, SMAD3,
MGMT, ABCC1, MT-CO2, MXI1, NEUROD1, GNE, NPR3, NT5E, NTRK2, PAWR, PAX5, PCNA, PDGFRB, ABCB1, PIN1, PLAU, PMS2, MAPK8, MAP2K7, PTGS2, PTPN11, RAC1, RAD51, RELA, REN,
SFRP1, SNAI1, SNAP25, SOX11, SYP, SYT1, TNF, TSC2, KDM6A, VIM, WEE1, PCGF2, BTG2, BRPF1, AIMP2, SLC25A16, GFI1B, NRP2, CD163, GRAP2, RPH3AL, KIF14, LRPPRC, CIB1, AHSA1,
SPINT2, BTG3, KDM1A, KDM6B, GPR161, RNF19A, ZNF521, POLDIP2, DKK3, HPGDS, UHRF1, L1TD1, PID1, ZNF331, CDCA7L, GFOD3P, USP37, GORASP1, WNK1, CCM2, RITA1, PDIK1L, KCTD21, LIN28B, MIR10B,
MIR183, MIR199B, MIR206, MIR31, CRNDE, MIR584, CD24, LOXL1-AS1, MTCO2P12, LOC110806263, H3P10, ABR, ACHE, ACP3, ACTB, ADAM8, PARP1, ADRA1A, ADRA2B, GRK2, AFM, JAG1, AHR, ALOX5, BIRC2,
APOE, APRT, FAS, FASLG, AQP6, AR, ARR3, ASS1, ATM, ATP7A, BAX, BCAT1, BCR, BRCA1, BRAF, BRS3, C3, C3AR1, CALB1, CALCR, CALR, CASP9, CASR, CCNB1, CCND2,
SCARB1, CDK1, CDC25A, CDH2, CDH5, CDK2, CDK5, CDK9, CDKN2D, CHRM2, COL1A2, MAP3K8, CREBBP, CRX, CSF1R, CSF2, CSF3, CSNK1A1, CCN2, CTSB, CXADR, CYP1A1, CYP1B1, CYP2B6, CYP3A5,
DAPK1, DCX, DNMT3B, DRD4, DVL2, E2F1, EDNRA, EEF1D, EFNA3, EFNA5, EGF, EIF4A2, EIF4EBP1, EIF4G1, ELAVL1, MARK2, EPHA1, EPHA3, EPHA7, EPHB1, EPHX1, ESRRB, EYA1, F2R, F3,
FABP4, FAP, FAT1, FBN2, FECH, FGF2, FOXS1, FOLR1, FRZB, GAB1, GABRA5, GDI2, GJB2, GPC3, GNAS, GNRH1, GPR42, GRK5, GRK6, MKNK2, GRB2, GRIA1, GRM4, GRPR, GSN,
GSR, GSTM2, GSTT1, MSH6, GYS2, HCLS1, HELLS, HK2, HLA-A, HMGB1, HMOX1, NR4A1, HOXA5, HOXA10, HOXB4, HSP90AA1, IDH1, IDH2, IDUA, IFI27, IGFBP3, RBPJ, IL2RB, IL4, IDO1,
IRF1, IRF2, ITGA2, ITGA5, ITGAV, JAK2, KDR, KIT, KIF22, TNPO1, LAMC2, STMN1, LIG4, MAP2, MCL1, MCM2, MCM3, MCM4, MCM7, MDM4, MEF2A, MEIS1, MAP3K1, MAP3K3, MFAP1,
CD99, MMP2, MMP14, MNT, MSH3, RNR2, MMUT, MYB, NBN, NEUROG1, NFKBIA, NHLH1, NNAT, NOS1, NOS2, NRL, NTRK3, ROR2, CLDN11, OTX1, PAFAH1B1, PRDX1, SERPINE1, PAX6, CDK16,
PCYT1A, PECAM1, PKM, PLEC, PNMT, POLB, POLD1, POU4F1, POU5F1, PPARA, PPARD, PTPA, PRKAR1A, MAPK3, MAPK7, MAP2K1, MAP2K2, MAP2K5, PRL, PSMD9, PTGDS, PVR, RAF1, RALGDS, RBP2,
RFX1, RPL30, RPS20, RPS27, RRM1, S100A1, S100A9, S100B, SDC1, SET, SFRP2, SGK1, SH3GL1, SLC1A2, SLC5A5, SLC6A8, SLC8A1, SLC16A1, SMARCA4, SMN1, SMN2, SNCA, SON, SPG7, SPP1,
SRC, SSTR4, SULT1E1, AURKA, ABCC8, TAFAZZIN, TCF4, TCF3, TCF7L2, TRBV20OR9-2, TDG, TEAD4, TF, TGFB2, THBS1, THBS2, TNFRSF1B, TOP1, TOP2A, TOP2B, TP53BP1, TPM3, CRISP2, TRPC4, TTK,
TTR, TYMS, EZR, VIP, WNT5A, PRDM2, USP7, PSCA, GPR68, SLC7A5, AXIN1, H3C1, H3C4, H3C3, H3C6, H3C11, H3C8, H3C12, H3C10, H3C2, MAD1L1, CAMK1, MKNK1, KHSRP, SOCS1,
TNKS, BECN1, TNFRSF10A, NRP1, TSC22D1, KAT2B, NR1I2, MBD2, H3C7, F2RL3, SOCS3, RNF8, MTA1, NEURL1, LPAR2, ZMYM3, AURKB, PTTG1, GPR37L1, SOCS6, KLF4, SLIT2, HAND1, NTN1, ABCG2,
MED27, MAP4K4, BAG3, AKAP12, KMT2B, MTSS1, MELK, NR1I3, HDAC5, HUWE1, TRIM13, OLIG2, CDK2AP2, EFS, TUBB3, PIAS3, PRMT5, ZBTB18, ZNRD2, KHDRBS3, CXCR6, DCTN6, POLD3, MAP3K2, SUB1,
PRDX3, GCN1, METAP2, RPP14, KIF3A, PSIP1, MAP4K1, DDX42, CILK1, DKK1, TRIM32, TBC1D9, HEY2, PPP1R15A, CADM1, SUN2, RASGRP3, CIZ1, GNL3, SIGLEC7, LAT, KCNH5, PDCD4, LAMTOR2, DNAJC15,
EEF2K, TMED7, FZR1, UBE2J1, DCDC2, DTL, IL23A, SF3B6, MAP3K20, BCOR, ATG16L1, FBXW7, MCM10, POMGNT1, CHD7, LYAR, KBTBD4, WDR11, INPP5E, EIF5A2, BARHL1, GPR137, FSTL5, CHPT1, ACKR3,
TWSG1, PCDH10, GRHL3, CREBZF, PRUNE1, KMT2C, TGIF2, ALX4, HHIP, DDX31, MARCKSL1, WNK4, KCTD15, SLC52A2, RIOX1, LIN28A, DHDDS, WLS, CD276, COL18A1, MAP1LC3B, SESN2, CDCA7, SPZ1, MYO18B,
PHF5A, RIOX2, TMEM200A, DIS3L, OVCA2, SLCO6A1, PWAR1, DAB2IP, ARHGAP36, KCTD6, ARL13B, PRSS55, UNC5B, MPEG1, SKA3, RICTOR, EBF3, ASPM, TRIM59, EIF4E3, SPOPL, PWAR4, TICAM2, GSTK1, ASPG,
KMT5A, MIR100HG, MIRLET7A2, MIRLET7E, MIR100, MIR106B, MIR10A, MIR125A, MIR128-1, MIR181C, MIR182, MIR192, MIR19A, MIR204, MIR21, MIR211, MIR217, MIR219A1, MIR224, MIR27A, MIR29A, MIR29C, MIR30A, MIR30D, MIR34C,
MIR17HG, MIR135B, MIR324, MIR367, MIR378A, MIR379, MIR383, MIR449A, MIR431, MIR146B, MIR495, MIR512-2, MIR520G, MIR527, POU5F1P3, POU5F1P4, UCA1, CXADRP1, MIR33B, MIR593, MIR656, CCR2, ESRG, CDKN2B-AS1, MIR935,
TMED7-TICAM2, LINC01672, CCAT1, MIR4521, NKX2-2-AS1, IRAIN, CERNA3, H3P8, H3P23
